Organism: Danio rerio
Source: Alliance of Genome Resources curated wild-type expression
Aspect: zebrafish anatomy

Genes expressed here (6):
- auts2b (activator of transcription and developmental regulator AUTS2 b): (Juvenile:Days 30-44, RNA in situ) PMID:28626003
- dre-mir-153a (microRNA 153a): (Adult, RNA in situ) PMID:17711588
- gad1b (glutamate decarboxylase 1b): (Adult, RNA in situ) PMID:19673006
- mtbl (metallothionein-B-like): (Adult, RNA in situ) PMID:26571427
- rbfox1 (RNA binding fox-1 homolog 1): (Adult, RNA in situ) PMID:38374212
- ucp2 (uncoupling protein 2): (Adult, RNA in situ) PMID:21464954

Structure: lateral nucleus of ventral telencephalon
Peripheral nucleus of the ventral telencephalon that has migrated to the periphery of the brain. From Neuroanatomy of the Zebrafish Brain.
Identifier: ZFA:0000176
Synonyms: area ventralis telencephali, nucleus lateralis
Parent terms: is a peripheral nucleus of ventral telencephalon
